GO term: prostaglandin-endoperoxide synthase activity
Species: Danio rerio
Database: Gene Ontology annotations
Description: Catalysis of the reaction: (5Z,8Z,11Z,14Z)-eicosatetraenoate + AH2 + 2 O2 = A + H2O + prostaglandin H2.
Identifier: GO:0004666
Parent terms: is a oxidoreductase activity, acting on paired donors, with incorporation or reduction of molecular oxygen
Aspect: molecular function
Evidence codes: IEA electronic annotation; IMP mutant phenotype

Genes annotated directly (2):
- ptgs1 (prostaglandin-endoperoxide synthase 1): enables, IMP PMID:15936346; IEA
- pdcl (phosducin-like): enables, IEA
